# OE19

Organism: Homo sapiens
Source: Harmonizome dataset COSMIC Cell Line Gene Mutation Profiles
Set type: cell line
Association: gene-cell line associations by mutation of gene in cell line
Measurement: gene mutation by data aggregation

Genes (486):
ABCA7 ABCC6 ACE ACO1 ACTRT2 ADAM10 ADAMTS12 ADCY10 ADGRA1 ADGRB1 ADGRB2 ADGRD2 ADGRE1 ADGRF1 ADGRF3 ADGRG7 AGMAT AHNAK2 ALPK2 ANKRD11 ANKRD20A1 ANKRD53 AP2A2 APLP2 APOM
AQP8 ARG2 ARHGAP21 ARHGEF4 ARID1B ARL1 ASAP2 ASB10 ASB15 ATG2B ATP2B2 ATP4B ATP7B ATR BCAT1 BFSP1 BIRC6 BLTP2 BMAL2 BRF1 BTNL8 C8A CACFD1 CACNA1C CADPS
CAPN13 CAPN15 CAPN9 CASTOR3P CASZ1 CATSPERB CCDC27 CCDC40 CCDC57 CCT6B CDC16 CDC42BPB CDCP1 CDH1 CDH10 CDK1 CDK5RAP2 CELSR3 CEP192 CEP95 CERCAM CFAP52 CHMP1A CHRND CINP
CLDN6 CNTNAP5 COL18A1 COL6A3 CPS1 CPXM2 CRB1 CRISPLD1 CRNKL1 CRY1 CSF1R CSMD2 CSMD3 CSPG5 CSRNP1 CTCFL CTNNA3 CTNND2 CTTNBP2 CTU2 CYLC2 CYP1B1 CYP2A7P1 CYP3A43 CYP3A7
CYP4A22 CYP8B1 DACT1 DDX10 DDX20 DEF6 DENND4A DGAT2 DIP2C DLG5 DLGAP2 DMBT1 DMD DNAH12 DNAH14 DNAH3 DNAH5 DNAH6 DNAH7 DNAH9 DOCK10 DOP1A DPH6 DUSP9 EEF2KMT
EGF EGFLAM EHD2 EIF2AK3 EPHX3 EPS8L3 ERGIC3 ERMP1 EXOC5 EXOSC5 F10 FABP6 FAM107B FAM3B FAT3 FAT4 FBXO32 FCRL6 FLG FLG2 FNDC3B FRAS1 FRYL FSHR FSTL5
FTSJ3 FYRD1 FZR1 GALNT13 GDF5 GFER GLB1L2 GLI2 GOLGA8IP GON4L GOPC GOSR1 GPBP1 GPRC5B GRIK1 GRM3 GRN GTF3A HACD3 HBP1 HDAC9 HGFAC HKDC1 HLA-DRB1 HMMR
HOOK1 HYDIN IBA57 IFT172 IFT70B IGFN1 IL15RA IL17RB IL17RC INCENP INTU IQCJ-SCHIP1 IRS1 ITGB4 ITIH2 ITIH3 ITIH6 JPH1 KANK2 KIDINS220 KIF24 KIF26A KIF26B KLHL38 KLK13
KPNA5 KRT13 KRT17P1 KRT20 KRT8P11 KRTAP4-16 KSR1 LAMA5 LAMP1 LASP1 LDLRAD3 LILRA4 LIN54 LIPC LMAN2 LMBRD2 LPCAT1 LPXN LRFN5 LRIT2 LRP2 LRP5 LRPAP1 LRRCC1 LRWD1
LTF MAGEC3 MAP3K4 MAPK12 MARCO MARF1 MBTPS1 MCF2L MCM6 MEGF10 METTL25B MFSD6 MIB2 MIPEP MKI67 MLLT10 MPDZ MSH6 MSTO1 MUC1 MUC16 MUC17 MUC4 MUC5AC MUC5B
MUC6 MYH13 MYO10 MYO9B NAA25 NANS NBEAL1 NBPF10 NDC1 NEK11 NEXMIF NHEJ1 NLRP13 NOL11 NR5A1 NRSN2 NTPCR NUCB2 NUP107 OBSCN OR10K2 OR10T2 OR13C4 OR14A16 OR4C3
OR51Q1 OR5D3 OR5K2 ORC3 ORM1 OSBPL1A OSBPL6 PACS2 PADI3 PADI4 PCDH9 PCDHA6 PCDHA7 PCDHA8 PCDHB3 PCNX1 PCNX2 PCSK5 PEG3 PELI1 PHKA1 PIK3C2B PKD1L2 PKHD1L1 PLA2G12B
PLA2G4A PLA2G4C PLAU PLB1 PLCL1 PLD5 PLEK2 PLPP5 PLXNA4 PLXNB2 PMPCB PNLDC1 PNMT POLI POLL POLR2E POM121 PPP1R26 PRDM2 PRDM7 PREX1 PRICKLE1 PRPF18 PSD3 PSG2
PSIP1 PTGER4 PTPRA PTPRF RAB3D RANBP2 RBM19 RECQL REPIN1 RFC1 RFC5 RGS7 RGS9 RHBDD3 RHOA RNASEL RNF103 RNF126 RNF157 RNF207 RNF214 ROBO2 RP1 RPL29P12 RPL3L
RPN1 RPRD2 RPS26P3 RSPH10B S1PR3 SALL1 SCHIP1 SCN7A SCNM1 SDC4 SDCCAG8 SDHD SEC14L5 SEC24A SEPTIN12 SET SGCA SH3KBP1 SIGLEC8 SLC13A2 SLC27A1 SLC2A7 SLC38A4 SLC5A9 SLC67A2
SLIT1 SLIT2 SLX4 SMAD2 SMG6 SMPD1 SMPD3 SMURF2 SNRNP40 SNW1 SNX6 SPATA31D1 SPATA31D4 SPEF2 SPEG SPG11 SPTBN2 SPTLC1 SRGAP2 SRRM2 STAB2 STAT3 STAU1 STC2 STOX1
SYNE1 SYNE2 SYNJ2 TARBP1 TBC1D23 TBCD TCAP TCOF1 TCP10L2 TENM2 TENT5C THRAP3 TIMP1 TLCD1 TMEM131L TMTC2 TP53 TRAPPC3L TRIM32 TRIM6 TRIM6-TRIM34 TRIP12 TRMT5 TRMT61A TRO
TRPM1 TRPM3 TRPM8 TTC21A TTC5 TTN TTYH2 TUBG1 TUBGCP3 TYRP1 UACA UBE2O UBE2U UNC13A UNC45A UNC93A USE1 USF3 USH1G USP31 USP36 USP4 UVSSA VIL1 VNN1
VWA1 VWA5A VWA5B1 VWA8 WDR17 WFS1 WNK1 YTHDC2 ZBTB38 ZBTB43 ZC3H13 ZC3H18 ZCWPW2 ZFP36 ZFYVE26 ZIM2 ZNF14 ZNF155 ZNF254 ZNF326 ZNF445 ZNF48 ZNF501 ZNF620 ZNF649
ZNF66 ZNF664 ZNF749 ZNF79 ZNF792 ZNF813 ZNF835 ZNF90 ZNFX1 ZSCAN18 ZSCAN5B
